Relations of Homo sapiens HOMER3 in curated interaction databases, through Pathway Commons

HOMER3 interacts with ABI1 (IntAct/BioGRID) [PMID 26496610, 28514442, 32296183, 33961781]; ABI2 (IntAct/BioGRID) [PMID 25416956, 28514442, 29892012, 32296183, 33961781]; ABI3 (IntAct/BioGRID) [PMID 19060904, 32296183]; APEX1 (BioGRID) [PMID 28986522]; APP (IntAct/BioGRID/HPRD) [PMID 18387811, 21832049]; ARAP3 (IntAct) [PMID 19345194]; ARL13B (IntAct/BioGRID) [PMID 32296183]; C1orf116 (IntAct/BioGRID) [PMID 32296183]; C4orf17 (IntAct/BioGRID) [PMID 32296183]; CCDC120 (IntAct/BioGRID) [PMID 32296183]; CCDC141 (IntAct/BioGRID) [PMID 32296183]; CCDC187 (BioGRID) [PMID 32296183]; CDC37 (IntAct/BioGRID) [PMID 32296183]; CDK18 (IntAct/BioGRID) [PMID 32296183]; CEBPB (HPRD) [PMID 14645007]; CEP192 (IntAct/BioGRID) [PMID 28514442, 33961781]; CFTR (IntAct) [PMID 35156780]; CWF19L2 (IntAct/BioGRID) [PMID 32296183]; CYFIP2 (IntAct/BioGRID) [PMID 28514442, 33961781]; DBN1 (IntAct/BioGRID) [PMID 26496610, 28514442, 33961781]; DVL3 (IntAct/BioGRID) [PMID 32296183]; DYNLL1 (IntAct/BioGRID) [PMID 32296183]; DYNLL2 (IntAct/BioGRID/HPRD) [PMID 16189514, 32296183, 33961781]; EAF1 (IntAct/BioGRID) [PMID 21516116, 25416956, 32296183]; EFHC1 (IntAct/BioGRID) [PMID 25910212].
HOMER3 interacts with EIF3D (IntAct/BioGRID) [PMID 25416956, 32296183]; EIF4E2 (IntAct/BioGRID) [PMID 28514442]; ESR1 (IntAct/BioGRID) [PMID 31527615]; FAM161B (IntAct/BioGRID) [PMID 32296183]; FAM90A1 (IntAct/BioGRID) [PMID 32296183]; FAT1 (IntAct/HPRD) [PMID 16979624]; FBXO28 (IntAct/BioGRID) [PMID 28514442, 32296183, 33961781]; FMR1 (IntAct/BioGRID) [PMID 21653829]; FRYL (IntAct/BioGRID) [PMID 16189514, 28514442, 32296183, 33961781]; FXR1 (IntAct/BioGRID) [PMID 21653829]; FXR2 (IntAct/BioGRID) [PMID 21653829]; GAS8 (IntAct/BioGRID) [PMID 32296183]; GGN (IntAct/BioGRID) [PMID 32296183]; GRM5 (BIND/HPRD) [PMID 9808458]; HIBADH (HPRD) [PMID 16189514]; HNRNPH1 (BioGRID) [PMID 26760575]; HNRNPLL (IntAct/BioGRID) [PMID 28514442, 33961781]; HOMER1 (IntAct/BioGRID/HPRD) [PMID 9808458, 25416956, 26186194, 28514442, 32296183, 33961781 and 1 more]; HOMER2 (IntAct/BioGRID) [PMID 28514442, 33961781]; HOXB5 (IntAct/BioGRID) [PMID 32296183]; IFIT2 (IntAct/BioGRID) [PMID 28514442, 33961781]; IFT57 (IntAct/BioGRID) [PMID 26186194, 28514442, 33961781]; IKBKB (BioGRID) [PMID 20693425]; INCA1 (IntAct/BioGRID) [PMID 32296183]; ITPR1 (HPRD) [PMID 9808459].
HOMER3 interacts with KANK2 (IntAct/BioGRID) [PMID 32296183]; KANK4 (IntAct/BioGRID) [PMID 32296183]; KDM1A (IntAct/BioGRID) [PMID 32296183]; KRTAP19-7 (IntAct/BioGRID) [PMID 32296183]; LHX2 (IntAct/BioGRID) [PMID 32296183]; LNX1 (IntAct/BioGRID) [PMID 32296183]; LRRC7 (BioGRID) [PMID 32296183]; LSM14B (IntAct/BioGRID) [PMID 32296183]; MDM1 (IntAct/BioGRID) [PMID 32296183]; MEOX1 (IntAct/BioGRID) [PMID 32296183]; MFAP1 (IntAct/BioGRID) [PMID 32296183]; MIA3 (IntAct/BioGRID) [PMID 32296183]; MOS (IntAct/BioGRID) [PMID 21516116, 25416956, 32296183]; MSS51 (IntAct/BioGRID) [PMID 32296183]; MYPN (BioGRID) [PMID 33961781]; NCKAP1 (IntAct/BioGRID) [PMID 28514442, 33961781]; NEBL (IntAct/BioGRID) [PMID 25416956]; NHLRC2 (BioGRID) [PMID 31594818]; NINL (BioGRID) [PMID 26485645]; NR3C1 (BioGRID) [PMID 31182584]; NTAQ1 (IntAct/BioGRID) [PMID 32296183]; NUP54 (IntAct/BioGRID) [PMID 28514442, 33961781]; OTX2 (IntAct/BioGRID) [PMID 32296183]; PALLD (IntAct/BioGRID) [PMID 32296183, 33961781]; PALS1 (IntAct/BioGRID) [PMID 28514442, 33961781].
HOMER3 interacts with PATJ (IntAct/BioGRID) [PMID 28514442, 33961781]; PAX6 (IntAct/BioGRID/HPRD) [PMID 16098226, 32296183]; PAX7 (IntAct/BioGRID) [PMID 32296183]; PEX14 (IntAct/BioGRID) [PMID 28514442, 33961781]; PKN1 (IntAct/BioGRID) [PMID 21516116, 25416956, 32296183]; PLAAT5 (IntAct/BioGRID) [PMID 32296183]; PML (IntAct/BioGRID) [PMID 26496610]; POLG2 (IntAct/BioGRID) [PMID 28514442, 33961781]; POLI (IntAct/BioGRID) [PMID 32296183]; POM121 (IntAct/BioGRID) [PMID 25416956, 32296183]; POM121C (BioGRID) [PMID 25416956, 32296183]; PPP1R18 (IntAct/BioGRID) [PMID 25416956, 32296183]; PRCC (IntAct/BioGRID) [PMID 26871637]; PRKN (BioGRID) [PMID 35987950]; PRR35 (IntAct/BioGRID) [PMID 32296183]; PSMA1 (IntAct/BioGRID) [PMID 25416956, 32296183]; PSMA2 (BioGRID) [PMID 21988832]; PSMC5 (BioGRID) [PMID 22486777]; PSORS1C2 (IntAct/BioGRID) [PMID 32296183]; RBM14 (IntAct/BioGRID) [PMID 32296183]; RBM22 (IntAct/BioGRID) [PMID 32296183]; RUNX1T1 (IntAct/BioGRID) [PMID 21516116, 25416956, 32296183]; RYR1 (BioGRID/HPRD) [PMID 12223488]; SAXO1 (IntAct/BioGRID) [PMID 32296183]; SAXO4 (IntAct/BioGRID) [PMID 32296183].
HOMER3 interacts with SCNM1 (IntAct/BioGRID) [PMID 32296183]; SDCBP (IntAct/BioGRID) [PMID 32296183]; SHANK3 (IntAct/BioGRID) [PMID 21653829]; SLAIN1 (IntAct/BioGRID) [PMID 32296183]; SMR3B (IntAct/BioGRID) [PMID 32296183]; SNRPF (IntAct/BioGRID) [PMID 25416956, 32296183]; SOX17 (IntAct/BioGRID) [PMID 26496610]; SPOPL (BioGRID) [PMID 33961781]; SRPK2 (IntAct/BioGRID) [PMID 23602568]; STRBP (BioGRID) [PMID 35831314]; TBC1D22B (IntAct/BioGRID) [PMID 32296183]; TOX2 (IntAct/BioGRID) [PMID 32296183]; TP53 (IntAct/BioGRID) [PMID 28514442]; TRIM25 (BioGRID) [PMID 29117863]; TRIM67 (BioGRID) [PMID 36215168]; TRPC1 (BioGRID) [PMID 14505576]; TRPC4 (BioGRID) [PMID 14505576]; TRPC5 (BioGRID) [PMID 14505576]; TSC1 (IntAct/BioGRID) [PMID 21653829]; USP2 (IntAct/BioGRID) [PMID 25416956, 32296183]; WASF2 (IntAct/BioGRID) [PMID 28514442, 33961781]; WBP2 (IntAct/BioGRID) [PMID 29497031, 32296183]; WIPF1 (IntAct/BioGRID) [PMID 21516116, 25416956]; YWHAH (IntAct/BioGRID) [PMID 26496610]; ZBTB4 (IntAct/BioGRID) [PMID 32296183].
HOMER3 interacts with ZNF19 (IntAct/BioGRID) [PMID 32296183]; ZNF35 (IntAct/BioGRID) [PMID 32296183]; ZNF414 (IntAct/BioGRID) [PMID 32296183]; ZNF655 (IntAct/BioGRID) [PMID 32296183].
HOMER3 is in a complex with ITPR3 (CORUM) [PMID 14505576]; TRPC1 (CORUM) [PMID 14505576].